Organism: Homo sapiens
Source: singleCellBase
Tissue: Spleen

Markers, PMID 32406872 (1):
IDO1

Cell type: Myeloid cells, Spleen
Papers: Identification of pathogenic TRAIL-expressing innate immune cells during HIV-1 infection in Humanized Mouse by scRNA-Seq
